# PLG-related hereditary angioedema with normal C1inh

Organism: Homo sapiens
Source: GenCC gene-disease validity submissions

Genes (1):
- PLG (plasminogen): supportive (autosomal dominant, Orphanet) PMID:28795768

Identifier: MONDO:0035220
